microRNA set: BLOC1S4
Species: Homo sapiens
Database: miEAA, miRTarBase mature

microRNAs (34):
- hsa-miR-329-3p
- hsa-miR-4789-5p
- hsa-miR-6893-5p
- hsa-miR-5580-3p
- hsa-miR-5011-5p
- hsa-miR-30c-5p
- hsa-miR-6516-5p
- hsa-miR-362-3p
- hsa-miR-5186
- hsa-miR-6798-5p
- hsa-miR-1827
- hsa-miR-3665
- hsa-miR-194-3p
- hsa-miR-603
- hsa-miR-4789-3p
- hsa-miR-3941
- hsa-miR-4327
- hsa-miR-363-5p
- hsa-miR-25-5p
- hsa-miR-638
- hsa-miR-4736
- hsa-miR-1277-5p
- hsa-miR-3165
- hsa-miR-4252
- hsa-miR-6808-5p
- hsa-miR-8485
- hsa-miR-31-3p
- hsa-miR-940
- hsa-miR-190a-3p
- hsa-miR-6877-5p
- hsa-miR-6499-3p
- hsa-miR-455-3p
- hsa-miR-6781-5p
- hsa-miR-4307
